Transcription factor: ZFHX3 (zinc finger homeobox 3)
Species: Homo sapiens
Database: ChEA3 tissue library, lung
Content: genes co-expressed with the factor in samples of this tissue

Co-expressed genes (300):
FOXB2 STUM RP11-651K21.1 NOVA2 FEZF2 SP8 HS3ST4 SKOR2 RP11-598O12.1 GSG1L DOCK4 AL137164.1 RP11-17E4.1 MACF1 VPS13D RALGAPA2 TANC1 HERC1 WDFY3 STARD9 UTRN PLCG2 DOCK9 ARID1B RP11-861L17.2
AFF1 SMG1P1 SYNE1 BMPR2 TSPAN7 ARHGEF12 TTN PRKCE PPP1R12B NRSN1 SHROOM4 KMT2C PREX2 HECTD4 CUL3 CTD-2024I7.1 RREB1 GLRX5 RP11-274B21.1 KMT2D ZZEF1 AC003080.4 AFDN OR5P3 RP11-384A12.1
MED13L TNRC18 KANSL1 REPS2 PPEF2 ZNF460 RP11-155N3.4 RAPGEF5 ABCA6 ARHGAP31 SETBP1 SMAD6 HTT YY1P1 TULP4 RP11-1070B7.3 DGKH BLTP1 MYCBP2 CYP4A44P PGM5 STAB1 FYCO1 EP300 TNRC6B
ATXN1 MDN1 RP11-188C12.2 RP11-731D1.1 ABCA1 PURA HMBOX1 AHNAK NOTCH1 CACNA1C IGLV4-3 NUTM2B UBN2 KDR LPP CH17-472G23.4 CREBBP TEP1 ZNF609 SAMD11P1 RP11-1070B7.1 PRSS48 HMCN1 ACVRL1 DENND3
FZD4 MTND4LP9 CTC-250P20.1 DEPP1 PHACTR2 PARP14 DYRK1A SHANK2 RP11-8L18.3 MAGI1 SVEP1 HSPG2 OBSCN SPTAN1 HIPK3 PECAM1 RBMS2 NHSL2 RNF169 SNRPGP18 ZFYVE26 NBPF19 UBR4 KMT2A KIF1B
CEP295NL KIAA1671 ZNF264 UBR3 ELK4 U51561.1 PLXNA2 MIDEAS PARD3B NDUFB4P6 ILF2P1 SMG1P4 RNF213 VWF KBTBD11 PLEKHM3 DNM1P47 CABIN1 SORBS1 FLT4 PTPRB LIMD1 NBPF9 TCF4 VPS13C
HECW2 TACC1 AKAP13 GPR17 TTC28 GOLGA3 KLC1 PKD1P1 TRANK1 ALDH7A1P2 PHB1P2 PCNX1 SASH1 RP11-21M7.2 SPTBN1 RP11-351O1.3 EEF2K TNXB NR3C2 TIE1 TRRAP EP400 MRTFB ZBTB37 AIG1P1
NPIPB4 LMTK2 SMG1 SPG11 RP11-315D13.1 DMXL1 ITPR1 SNX29 AC121251.1 RP11-1212A22.1 OR5P2 CTNND1 ANO2 CIITA NR2C2 WWC3 RP11-1023L17.2 ALMS1 NSD1 RP11-958N24.1 TMEM14EP WNK1 RP11-384L8.2 TJP1 SNX2P2
CDK13 ADGRV1 LAMA2 MAGI3 RP11-43P8.2 RP11-477L16.2 HMGN1P12 LAMB2 NOD1 UNC13B BAZ2B ASH1L FARP1 PDZD2 NCOR2 MAST4 DOCK1 FOXK1 CFLAR RP11-403D15.1 LRP1 PPFIBP1 PKHD1L1 MTR ZNF354B
SZT2 HECTD1 TNS1 MEGF6 PRDX3P4 ZBTB20 NOTCH2NLA USP54 KALRN RP11-98J23.1 PKD1 FRYL RP11-120K18.3 NBEAL1 RC3H1 CTD-2540L5.9 DPYSL2 SCAF8 NFIB MYH10 CLASP2 TCP11L2 KANSL1L UBR2 ANGPT2
SYNE3 ATP13A4 AGBL1 GAB1 DOCK6 NPIPB5 RP11-1023L17.1 RP11-927P21.12 SYDE2 SON MPDZ ZNF407 ZBED6 RYR2 INSR PTPRM PATJ QKI NOTCH2 SVIL EGFL7 RP11-179D22.1 NDUFA3P2 CELSR1 RP11-767L7.2
POU3F3 ACOX1 RNGTTP1 ATG2B SHE NBPF10 PLEKHG1 POU3F2 SMG1P3 HELZ KIF13B NTM CADPS2 TACC2 PLEKHM1P1 INO80 BIRC6 SNED1 USP34 POGZ TCF20 USP24 COL8A1 BMP2K DST
